Organism: Homo sapiens
Source: miEAA, NPInter mature

microRNAs (45):
- hsa-miR-1229-3p
- hsa-miR-125a-3p
- hsa-miR-1276
- hsa-miR-129-2-3p
- hsa-miR-1291
- hsa-miR-130a-3p
- hsa-miR-132-3p
- hsa-miR-135a-5p
- hsa-miR-135b-3p
- hsa-miR-148a-3p
- hsa-miR-148b-3p
- hsa-miR-152-3p
- hsa-miR-181a-3p
- hsa-miR-181b-5p
- hsa-miR-181c-3p
- hsa-miR-181d-5p
- hsa-miR-183-3p
- hsa-miR-1911-3p
- hsa-miR-193b-3p
- hsa-miR-23a-3p
- hsa-miR-23b-3p
- hsa-miR-302c-3p
- hsa-miR-3143
- hsa-miR-4269
- hsa-miR-4276
- hsa-miR-4282
- hsa-miR-4301
- hsa-miR-4311
- hsa-miR-500a-3p
- hsa-miR-501-3p
- hsa-miR-513a-3p
- hsa-miR-526b-3p
- hsa-miR-543
- hsa-miR-552-3p
- hsa-miR-575
- hsa-miR-580-3p
- hsa-miR-583
- hsa-miR-603
- hsa-miR-607
- hsa-miR-628-3p
- hsa-miR-629-3p
- hsa-miR-637
- hsa-miR-664a-3p
- hsa-miR-758-3p
- hsa-miR-769-3p

microRNA set: TMEM97
